# ENU

Organism: Homo sapiens
Source: DGIdb

Targets (4):
- ERBB2 (erb-b2 receptor tyrosine kinase 2): NCI
- MGMT (O-6-methylguanine-DNA methyltransferase): NCI
- NRAS (NRAS proto-oncogene, GTPase): NCI
- VIM (vimentin): NCI
